hemolymph
Drosophila melanogaster, Alliance of Genome Resources curated wild-type expression

The plasma, or liquid part of the circulatory system.

Identifier: FBbt:00005061
Synonyms: haemolymph
Parent terms: is a portion of organism substance; part of circulatory system
Child terms with annotated genes: embryonic/larval hemolymph (29); adult hemolymph (20)

Genes expressed here (5):
- Apoltp (Apolipoprotein lipid transfer particle): (wandering third instar larval stage, western) PMID:26121667
- apolpp (apolipophorin): (wandering third instar larval stage, western) PMID:26121667
- Idgf6 (Imaginal disc growth factor 6): (larval stage, western) PMID:7875581; (larval stage, northern) PMID:7875581
- Acp29AB (Accessory gland protein 29AB): (adult stage, western) PMID:18757944
- l(3)mbn (lethal (3) malignant blood neoplasm): (larval stage, northern) PMID:8174791

Further genes annotated to more specific terms (47):
Acp26Aa, Acp26Ab, Acp36DE, Acp62F, Acp76A, Act5C, Adh, ATPsynbeta, AttA, AttB, AttC, BaraA1, BaraA2, blw, CecA1, CecA2, CecB, CecC, CG15293, CG17575, CG34227, CG6409, CG9928, cv-d, Def,
DptB, Dso1, edin, eEF1alpha1, Fbp1, Fer2LCH, fon, Gapdh1, Hml, Idgf2, Idgf4, Lsp1gamma, msopa, Nplp2, PPO2, PyK, Sdr, Spn28F, Spn38F, Spn77Bc, Tig, Tsf1
